centrosome cycle (GO:0007098)
Danio rerio, FishEnrichr library GO Biological Process GeneRIF Predicted zscore

Set type: genes predicted for the term from their co-expression with genes already linked to it

Genes (119):
actl6a, ahctf1, ajuba, anln, apela, asb11, aspm, asz1, aurka, aurkb, avd, bmb, bmp15, brca2, buc, caprin2, ccnd1, ccne1, cdc25b, cdh1, cdk1, cdk2, cdkl1, cdt1, cenpw,
cep72, cetn4, cfap53, cnot8, ctcf, ctnna1, cyp11a1.1, daw1, ddx27, ddx39ab, ddx4, dkc1, dmrt1, dnaaf4, drc4, dtl, dvl2, elavl1a, elavl2, esco2, ezh2, fbl, foxh1, foxj1a, gdf3,
gdf9, gspt1l, hcfc1a, hdac1, hells, hmmr, id1, ift54, ift56, irag2, kif11, kif17, kri1, lbr, lpar2b, micall2a, micall2b, mkks, nanog, ncapd2, ncaph, ninl, nipblb, nucleolin, nusap1,
ofd1, pak4, pcna, pip5k1aa, piwil2, plk1, plrg1, pou5f3, prim1, prmt6, rac1a, racgap1, rarab, ror2, ruvbl1, ruvbl2, sae1, sall4, sass6, selenoh, slc2a10, slc43a1a, smad5, smarca4a, smyd5,
snai1a, snu13b, sox11b, sox19a, sox3, ssrp1a, sycp1, tbp, tbx16, tdgf1, tnpo2a, top2a, tor1, ttk, uhrf1, unga, vangl2, vox, wee1
